Organism: Homo sapiens
Source: DSigDB
Evidence: approved drug, PubChem bioassay activity

Targets (10):
- CYP3A4 (cytochrome P450 family 3 subfamily A member 4): IC50 5.1 uM
- SLCO2B1 (solute carrier organic anion transporter family member 2B1): Km 2.84 uM
- AR (androgen receptor): Ratio Potency (uM) 10.644 uM
- HDAC6 (histone deacetylase 6): IC50 14.466 uM
- HMGCR (3-hydroxy-3-methylglutaryl-CoA reductase): IC50 0.000227 uM; IC50 0.006 uM; IC50 0.0129 uM
- SLCO1B3 (solute carrier organic anion transporter family member 1B3): Km 0.73 uM
- CYP19A1 (cytochrome P450 family 19 subfamily A member 1)
- HDAC1 (histone deacetylase 1): IC50 11.619 uM
- SLCO1B1 (solute carrier organic anion transporter family member 1B1): Km 0.77 uM
- HDAC2 (histone deacetylase 2): IC50 22.547 uM

Compound: atorvastatin
